GO term: response to acetylcholine
Species: Rattus norvegicus
Database: Gene Ontology annotations
Description: Any process that results in a change in state or activity of a cell or an organism (in terms of movement, secretion, enzyme production, gene expression, etc.) as a result of an acetylcholine stimulus.
Identifier: GO:1905144
Parent terms: is a response to nitrogen compound; is a response to oxygen-containing compound
Child terms with annotated genes: cellular response to acetylcholine (55)
Aspect: biological process
Evidence codes: IDA direct assay; IEA electronic annotation; IGI genetic interaction; IMP mutant phenotype; ISO sequence orthology

Genes annotated directly (11):
- Ccdc93 (CCC complex scaffolding subunit CCDC93): acts upstream of or within, ISO
- Chrm3 (cholinergic receptor, muscarinic 3): involved in, IMP PMID:8075871; IMP PMID:9316844
- Chrna2 (cholinergic receptor nicotinic alpha 2 subunit): involved in, IDA PMID:15016836; IEA
- Chrna3 (cholinergic receptor nicotinic alpha 3 subunit): involved in, IGI with Chrnb2 (occurs in hippocampal neuron; occurs in plasma membrane raft) PMID:21540349
- Chrna4 (cholinergic receptor nicotinic alpha 4 subunit): involved in, IDA PMID:15016836; IEA
- Chrna7 (cholinergic receptor nicotinic alpha 7 subunit): involved in, IDA PMID:16282518; IDA PMID:17898229; IDA (occurs in hippocampal neuron; occurs in plasma membrane raft) PMID:21540349; ISO
- Chrnb2 (cholinergic receptor nicotinic beta 2 subunit): involved in, IDA PMID:15016836; IGI with UniProtKB:P04757 (occurs in hippocampal neuron; occurs in plasma membrane raft) PMID:21540349
- Ednra (endothelin receptor type A): involved in, ISO
- Fbn1 (fibrillin 1): involved in, IEA; ISO
- Grxcr1 (glutaredoxin and cysteine rich domain containing 1): acts upstream of or within, ISO
- Tspo (translocator protein): involved in, IMP PMID:29074640

Further genes annotated to more specific terms (49):
- Chrm5 (cholinergic receptor, muscarinic 5)
- Hrh4 (histamine receptor H4)
- Chrna5 (cholinergic receptor nicotinic alpha 5 subunit)
- Chrm4 (cholinergic receptor, muscarinic 4)
- Crkl (CRK like proto-oncogene, adaptor protein)
- Chrng (cholinergic receptor nicotinic gamma subunit)
- Anxa7 (annexin A7)
- Chrnb4 (cholinergic receptor nicotinic beta 4 subunit)
- Prkcb (protein kinase C, beta)
- Chrnb3 (cholinergic receptor nicotinic beta 3 subunit)
- Chrna10 (cholinergic receptor nicotinic alpha 10 subunit)
- Gnai2 (G protein subunit alpha i2)
- Chrna1 (cholinergic receptor nicotinic alpha 1 subunit)
- Oprm1 (opioid receptor, mu 1)
- Erbb4 (erb-b2 receptor tyrosine kinase 4)
- Stim1 (stromal interaction molecule 1)
- Rock2 (Rho-associated coiled-coil containing protein kinase 2)
- Sorbs1 (sorbin and SH3 domain containing 1)
- Ache (acetylcholinesterase)
- Rgs8 (regulator of G-protein signaling 8)
- Pate14l1 (prostate and testis expressed 14 like 1)
- Sorbs2 (sorbin and SH3 domain containing 2)
- Lynx1 (Ly6/neurotoxin 1)
- Chrne (cholinergic receptor nicotinic epsilon subunit)
- Chrnb1 (cholinergic receptor nicotinic beta 1 subunit)
- Chrm1 (cholinergic receptor, muscarinic 1)
- Pate14 (prostate and testis expressed 14)
- Gnaq (G protein subunit alpha q)
- Plcb1 (phospholipase C beta 1)
- Ly6al1 (lymphocyte antigen 6 complex, locus A like 1)
- Lypd1 (Ly6/Plaur domain containing 1)
- Atp2b4 (ATPase plasma membrane Ca2+ transporting 4)
- Chrm2 (cholinergic receptor, muscarinic 2)
- Nrg1 (neuregulin 1)
- Gna11 (G protein subunit alpha 11)
- Large1 (LARGE xylosyl- and glucuronyltransferase 1)
- Chrna9 (cholinergic receptor nicotinic alpha 9 subunit)
- Ly6h (lymphocyte antigen 6 family member H)
- Chrnd (cholinergic receptor nicotinic delta subunit)
- Ly6g6e (lymphocyte antigen 6 family member G6E)
- Itpr1 (inositol 1,4,5-trisphosphate receptor, type 1)
- Ly6i (lymphocyte antigen 6 complex, locus I)
- Rgs10 (regulator of G-protein signaling 10)
- Ly6g6d (lymphocyte antigen 6 family member G6D)
- Cdk5r1 (cyclin-dependent kinase 5 regulatory subunit 1)
- Slurp2 (secreted Ly6/Plaur domain containing 2)
- Hrh3 (histamine receptor H3)
- Ly6e (lymphocyte antigen 6 family member E)
- Chrna6 (cholinergic receptor nicotinic alpha 6 subunit)
